# Fam107a

Organism: Mus musculus
Source: miEAA, miRTarBase mature

microRNAs (19):
mmu-miR-466f-3p, mmu-miR-466k, mmu-miR-329-3p, mmu-miR-466b-5p, mmu-miR-3059-5p, mmu-miR-466m-3p, mmu-miR-466a-5p, mmu-miR-466l-5p, mmu-miR-466p-5p, mmu-miR-466o-5p, mmu-miR-466i-5p, mmu-miR-362-3p, mmu-miR-466i-3p, mmu-miR-466d-5p, mmu-miR-466c-5p, mmu-miR-15a-5p, mmu-miR-466e-5p, mmu-miR-466o-3p, mmu-miR-1187
